Organism: Gallus gallus
Source: Gene Ontology annotations
Aspect: biological process
Evidence codes: IEA electronic annotation

Genes annotated directly (2):
- IL12B (interleukin 12B): involved in, IEA
- RASAL3 (RAS protein activator like 3): involved in, IEA

GO term: positive regulation of NK T cell proliferation
Any process that activates or increases the frequency, rate or extent of natural killer T cell proliferation.
Identifier: GO:0051142
Synonyms: positive regulation of natural killer T cell proliferation; positive regulation of natural T cell proliferation; positive regulation of NK T lymphocyte proliferation; positive regulation of NK T-cell proliferation; positive regulation of NK T-lymphocyte proliferation; positive regulation of NKT cell proliferation
Parent terms: is a positive regulation of alpha-beta T cell proliferation; is a positive regulation of NK T cell activation; is a regulation of NK T cell proliferation
Regulates: positively regulates NK T cell proliferation
